Gene set: LINC00334
Species: Homo sapiens
Database: Enrichr library lncHUB lncRNA Co-Expression
Set type: genes whose expression correlates most with the named gene across public RNA-seq samples
Resource: https://amp.pharm.mssm.edu/lnchub/

Genes (100):
- APLP1 (amyloid beta precursor like protein 1)
- ARFRP1 (ARF related protein 1)
- B3GNT4 (UDP-GlcNAc:betaGal beta-1,3-N-acetylglucosaminyltransferase 4)
- B4GAT1 (beta-1,4-glucuronyltransferase 1)
- BEGAIN (brain enriched guanylate kinase associated)
- BEX1 (brain expressed X-linked 1)
- BEX2 (brain expressed X-linked 2)
- BEX4 (brain expressed X-linked 4)
- BRICD5 (BRICHOS domain containing 5)
- BRSK1 (BR serine/threonine kinase 1)
- BSCL2 (BSCL2 lipid droplet biogenesis associated, seipin)
- CAMK2B (calcium/calmodulin dependent protein kinase II beta)
- CAMK2N2 (calcium/calmodulin dependent protein kinase II inhibitor 2)
- CCDC106 (coiled-coil domain containing 106)
- CCDC184 (coiled-coil domain containing 184)
- CDK5R2 (cyclin dependent kinase 5 regulatory subunit 2)
- CELF3 (CUGBP Elav-like family member 3)
- CELF6 (CUGBP Elav-like family member 6)
- CFAP410 (cilia and flagella associated protein 410)
- CIRBP (cold inducible RNA binding protein)
- CNIH2 (cornichon family AMPA receptor auxiliary protein 2)
- DMRTC1 (DMRT like family C1)
- DMRTC1B (DMRT like family C1B)
- DUSP26 (dual specificity phosphatase 26)
- EID2B (EP300 interacting inhibitor of differentiation 2B)
- FAIM2 (Fas apoptotic inhibitory molecule 2)
- FAM228B (family with sequence similarity 228 member B)
- FBLL1 (fibrillarin like rRNA 2'-O-methyltransferase 1)
- FIMP1 (fertilization-influencing membrane protein 1)
- FKBP8 (FKBP prolyl isomerase 8)
- GP1BB (glycoprotein Ib platelet subunit beta)
- GPR162 (G protein-coupled receptor 162)
- GRK4 (G protein-coupled receptor kinase 4)
- HABP4 (hyaluronan binding protein 4)
- HSD11B1L (hydroxysteroid 11-beta dehydrogenase 1 like)
- ICA1L (islet cell autoantigen 1 like)
- IFI27L2 (interferon alpha inducible protein 27 like 2)
- INAFM2 (InaF motif containing 2)
- KCNQ2 (potassium voltage-gated channel subfamily Q member 2)
- LIN7B (lin-7 cell polarity scaffold B)
- LRRC4B (leucine rich repeat containing 4B)
- MAP6 (microtubule associated protein 6)
- MDP1 (magnesium dependent phosphatase 1)
- MORN4 (MORN repeat containing 4)
- NAP1L5 (nucleosome assembly protein 1 like 5)
- NAT14 (N-acetyltransferase 14 (putative))
- NLRP1 (NLR family pyrin domain containing 1)
- NPIPA2 (nuclear pore complex interacting protein family member A2)
- NPIPA8 (nuclear pore complex interacting protein family member A8)
- NYAP1 (neuronal tyrosine phosphorylated phosphoinositide-3-kinase adaptor 1)
- OR10A7 (olfactory receptor family 10 subfamily A member 7)
- OR13C4 (olfactory receptor family 13 subfamily C member 4)
- OR13C9 (olfactory receptor family 13 subfamily C member 9)
- OR13D1 (olfactory receptor family 13 subfamily D member 1)
- P2RX6 (purinergic receptor P2X 6)
- PCBP3 (poly(rC) binding protein 3)
- PCSK1N (proprotein convertase subtilisin/kexin type 1 inhibitor)
- PDZD7 (PDZ domain containing 7)
- PHF1 (PHD finger protein 1)
- PHOX2A (paired like homeobox 2A)
- PPP1R3F (protein phosphatase 1 regulatory subunit 3F)
- PRAF2 (PRA1 domain family member 2)
- PRCD (photoreceptor disc component)
- RABAC1 (Rab acceptor 1)
- RALYL (RALY RNA binding protein like)
- RASA4 (RAS p21 protein activator 4)
- RASA4B (RAS p21 protein activator 4B)
- REEP2 (receptor accessory protein 2)
- RGS11 (regulator of G protein signaling 11)
- RIPPLY2 (ripply transcriptional repressor 2)
- RNASEH2C (ribonuclease H2 subunit C)
- RUNDC3A (RUN domain containing 3A)
- SCG5 (secretogranin V)
- SERP2 (stress associated endoplasmic reticulum protein family member 2)
- SHC2 (SHC adaptor protein 2)
- SHF (Src homology 2 domain containing F)
- SLC22A17 (solute carrier family 22 member 17)
- SMIM11 (small integral membrane protein 11)
- SMIM11B
- SMIM29 (small integral membrane protein 29)
- SMIM45 (small integral membrane protein 45)
- SNRNP35 (small nuclear ribonucleoprotein U11/U12 subunit 35)
- SRRM5 (serine/arginine repetitive matrix 5)
- STMN3 (stathmin 3)
- SYT5 (synaptotagmin 5)
- TAGLN3 (transgelin 3)
- TCEA2 (transcription elongation factor A2)
- TCEAL2 (transcription elongation factor A like 2)
- TCEAL5 (transcription elongation factor A like 5)
- TERF2IP (TERF2 interacting protein)
- TLCD3B (TLC domain containing 3B)
- TLX2 (T cell leukemia homeobox 2)
- TMEM145 (transmembrane protein 145)
- TMEM179 (transmembrane protein 179)
- TMEM240 (transmembrane protein 240)
- TSTD2 (thiosulfate sulfurtransferase like domain containing 2)
- YPEL4 (yippee like 4)
- ZNF428 (zinc finger protein 428)
- ZNF540 (zinc finger protein 540)
- ZNF821 (zinc finger protein 821)
